Factor: KLF5 (KLF transcription factor 5) (part 6 of 7)
Species: Homo sapiens
Database: GTRD 20.06
Method: at least one ChIP-seq meta-cluster of the factor in the promoter, -1000 to +100 bp from the transcription start site

Bound genes, continued:
PKP2, PKP3, PKP4, PKP4-AS1, PLA2G12A, PLA2G12B, PLA2G15, PLA2G2F, PLA2G4B, PLA2G4C, PLA2G4D, PLA2G4E-AS1, PLA2G6, PLA2R1, PLAA, PLAAT1, PLAAT3, PLAAT5, PLAC8, PLAG1, PLAGL2, PLAT, PLAU, PLAUR, PLB1,
PLBD1, PLBD1-AS1, PLBD2, PLCB2, PLCB3, PLCB4, PLCD1, PLCD3, PLCG1, PLCG1-AS1, PLCH1, PLCH2, PLCL1, PLCL2, PLCXD1, PLCXD2, PLCXD3, PLD1, PLD2, PLD3, PLD4, PLD6, PLEC, PLEK2, PLEKHA1,
PLEKHA2, PLEKHA3, PLEKHA5, PLEKHA6, PLEKHA7, PLEKHA8, PLEKHA8P1, PLEKHB1, PLEKHB2, PLEKHD1, PLEKHF1, PLEKHF2, PLEKHG1, PLEKHG2, PLEKHG3, PLEKHG4, PLEKHG4B, PLEKHG5, PLEKHG6, PLEKHH1, PLEKHH2, PLEKHH3, PLEKHJ1, PLEKHM1, PLEKHM1P1,
PLEKHM2, PLEKHM3, PLEKHN1, PLEKHO1, PLEKHO2, PLEKHS1, PLGRKT, PLIN2, PLIN3, PLIN5, PLK1, PLK2, PLK3, PLK4, PLLP, PLOD1, PLOD2, PLOD3, PLP1, PLP2, PLPBP, PLPP1, PLPP2, PLPP3, PLPP4,
PLPP5, PLPP6, PLPPR2, PLRG1, PLS1, PLS3, PLSCR1, PLSCR2, PLSCR3, PLSCR4, PLSCR5-AS1, PLTP, PLXDC1, PLXDC2, PLXNA1, PLXNA2, PLXNA3, PLXNA4, PLXNB1, PLXNB2, PLXNB3, PLXND1, PM20D2, PMAIP1, PMEL,
PMEPA1, PMF1, PMF1-BGLAP, PML, PMM1, PMP22, PMPCA, PMPCB, PMS1, PMS2, PMS2CL, PMS2P3, PMS2P4, PMVK, PNCK, PNISR, PNKD, PNKP, PNMA1, PNMA2, PNMT, PNN, PNO1, PNP, PNPLA1,
PNPLA2, PNPLA3, PNPLA4, PNPLA6, PNPLA7, PNPLA8, PNPO, PNPT1, PNRC1, PNRC1-DT, PNRC2, POC1A, POC1B-GALNT4, POC5, PODNL1, PODXL2, POF1B, POFUT1, POFUT2, POFUT3, POFUT4, POGK, POGLUT1, POGLUT3, POGZ,
POLA1, POLA2, POLB, POLD1, POLD2, POLD3, POLD4, POLDIP2, POLDIP3, POLE, POLE2, POLE3, POLE4, POLG, POLG-DT, POLG2, POLH, POLI, POLK, POLL, POLM, POLN, POLQ, POLR1A, POLR1B,
POLR1C, POLR1E, POLR1F, POLR1G, POLR1H, POLR1HASP, POLR2B, POLR2C, POLR2D, POLR2E, POLR2F, POLR2F-AS1, POLR2G, POLR2H, POLR2I, POLR2J, POLR2J3-UPK3BL2, POLR2J4, POLR2K, POLR2L, POLR2M, POLR3A, POLR3B, POLR3C, POLR3D,
POLR3E, POLR3F, POLR3G, POLR3GL, POLR3H, POLR3K, POLRMT, POM121, POM121C, POM121L2, POMGNT1, POMGNT2, POMP, POMT1, POMT2, POMZP3, PON2, PON3, POP1, POP4, POP5, POP7, POPDC1, POPDC1-AS1, POPDC3,
POR, PORCN, PORCN-DT, POT1, POU2AF1, POU2AF3, POU2F1, POU2F2, POU2F3, POU3F1, POU3F2, POU4F1, POU4F3, POU6F1, POU6F2, PPA1, PPA2, PPAN, PPAN-P2RY11, PPARA, PPARD, PPARG, PPARGC1A, PPARGC1B, PPAT,
PPCDC, PPCS, PPDPF, PPEF1, PPFIA1, PPFIA2, PPFIA3, PPFIA4, PPFIBP1, PPFIBP2, PPHLN1, PPIA, PPIAP46, PPIB, PPIC, PPID, PPIE, PPIEL, PPIF, PPIG, PPIH, PPIL2, PPIL3, PPIL4, PPIL6,
PPIP5K2, PPL, PPM1A, PPM1B, PPM1D, PPM1E, PPM1F, PPM1G, PPM1H, PPM1J, PPM1K, PPM1K-DT, PPM1L, PPM1M, PPM1N, PPME1, PPOX, PPP1CA, PPP1CB, PPP1CC, PPP1R10, PPP1R11, PPP1R12A, PPP1R12A-AS1, PPP1R12B,
PPP1R12C, PPP1R13B, PPP1R13B-DT, PPP1R13L, PPP1R14A, PPP1R14B, PPP1R14B-AS1, PPP1R14C, PPP1R14D, PPP1R15A, PPP1R15B, PPP1R16A, PPP1R18, PPP1R1B, PPP1R1C, PPP1R2, PPP1R21, PPP1R26-AS1, PPP1R35, PPP1R35-AS1, PPP1R36, PPP1R37, PPP1R3B, PPP1R3C, PPP1R3D,
PPP1R3E, PPP1R3F, PPP1R3G, PPP1R42, PPP1R7, PPP1R8, PPP1R9A, PPP1R9B, PPP2CA, PPP2CB, PPP2R1A, PPP2R1B, PPP2R2A, PPP2R2C, PPP2R2D, PPP2R3A, PPP2R3B, PPP2R3C, PPP2R5A, PPP2R5B, PPP2R5C, PPP2R5D, PPP2R5E, PPP3CA, PPP3CA-DT,
PPP3CB, PPP3CB-AS1, PPP3CC, PPP3R1, PPP4C, PPP4R1, PPP4R2, PPP4R3A, PPP4R3B, PPP4R3B-DT, PPP4R4, PPP5C, PPP5D1P, PPP6C, PPP6R1, PPP6R2, PPP6R3, PPRC1, PPT1, PPT2, PPT2-EGFL8, PPTC7, PQBP1, PRAC1, PRAC2,
PRADC1, PRAF2, PRAG1, PRAME, PRAME-AS, PRANCR, PRAP1, PRB1, PRB4, PRC1, PRCC, PRCD, PRCP, PRDM1, PRDM10, PRDM10-DT, PRDM11, PRDM15, PRDM16, PRDM16-DT, PRDM2, PRDM4, PRDM8, PRDM9, PRDX1,
PRDX2, PRDX3, PRDX4, PRDX5, PRDX6, PREB, PRECSIT, PRELID1, PRELID2, PRELID3A, PRELID3B, PRELP, PREP, PREPL, PREX1, PRF1, PRH1, PRH1-PRR4, PRICKLE1, PRICKLE2, PRICKLE3, PRICKLE4, PRIM2, PRIMA1, PRIMPOL,
PRKAA1, PRKAA2, PRKAB1, PRKAB2, PRKACA, PRKACB, PRKAG1, PRKAG2, PRKAR1A, PRKAR1B, PRKAR2A, PRKAR2A-AS1, PRKAR2B, PRKCA, PRKCD, PRKCE, PRKCG, PRKCH, PRKCI, PRKCQ, PRKCQ-AS1, PRKCSH, PRKCZ, PRKCZ-DT, PRKD1,
PRKD2, PRKD3, PRKD3-DT, PRKDC, PRKG1, PRKG1-AS1, PRKG2, PRKG2-AS1, PRKN, PRKRA, PRKRIP1, PRKX, PRKY, PRLR, PRM3, PRMT1, PRMT2, PRMT2IP, PRMT3, PRMT5, PRMT5-DT, PRMT6, PRMT7, PRMT9, PRNP,
PRO1804, PROCA1, PROCR, PRODHLP, PROK2, PROM1, PROM2, PRORP, PRORSD1P, PROS1, PROSER1, PROSER2, PROSER2-AS1, PROSER3, PROX1, PROX1-AS1, PRP4K, PRPF18, PRPF19, PRPF3, PRPF31, PRPF38A, PRPF38B, PRPF39, PRPF39-DT,
PRPF4, PRPF40A, PRPF40B, PRPF6, PRPF8, PRPH, PRPS1, PRPSAP1, PRPSAP2, PRR11, PRR12, PRR13, PRR14, PRR14L, PRR15, PRR15L, PRR19, PRR29, PRR3, PRR36, PRR4, PRR5, PRR5-ARHGAP8, PRR5L, PRR7,
PRRC1, PRRC2A, PRRC2B, PRRC2C, PRRG1, PRRG2, PRRG4, PRRT1, PRRT1B, PRRT2, PRRT3, PRRT3-AS1, PRRT4, PRRX2, PRSS12, PRSS16, PRSS22, PRSS23, PRSS27, PRSS3, PRSS30P, PRSS35, PRSS36, PRSS48, PRSS51,
PRSS8, PRTFDC1, PRTG, PRUNE1, PRUNE2, PRX, PRXL2A, PRXL2B, PRXL2C, PSAP, PSAPL1, PSAT1, PSCA, PSD, PSD2, PSD2-AS1, PSD3, PSD4, PSEN1, PSEN2, PSENEN, PSG11, PSIP1, PSKH1, PSKH2,
PSMA1, PSMA2, PSMA3, PSMA3-AS1, PSMA4, PSMA5, PSMA6, PSMA7, PSMB1, PSMB10, PSMB2, PSMB3, PSMB4, PSMB5, PSMB6, PSMB7, PSMB8, PSMB8-AS1, PSMB9, PSMC1, PSMC2, PSMC3, PSMC3IP, PSMC4, PSMC5,
PSMC6, PSMD1, PSMD10, PSMD11, PSMD12, PSMD13, PSMD14, PSMD14-DT, PSMD2, PSMD3, PSMD4, PSMD5, PSMD6, PSMD7, PSMD7-DT, PSMD8, PSMD9, PSME1, PSME2, PSME2P3, PSME3, PSME3IP1, PSME4, PSMF1, PSMG1,
PSMG2, PSMG3, PSMG3-AS1, PSMG4, PSORS1C1, PSPC1, PSPH, PSRC1, PSTK, PSTPIP1, PTAFR, PTAR1, PTBP1, PTBP2, PTBP3, PTCD1, PTCD2, PTCD3, PTCH1, PTCH2, PTDSS1, PTDSS2, PTEN, PTENP1, PTENP1-AS,
PTER, PTGDS, PTGER1, PTGER2, PTGER3, PTGER4, PTGES, PTGES2, PTGES2-DT, PTGES3, PTGES3L, PTGES3L-AARSD1, PTGFRN, PTGR1, PTGR2, PTGR3, PTGS1, PTGS2, PTH1R, PTH2R, PTHLH, PTK2, PTK2B, PTK6, PTK7,
PTMA, PTMS, PTOV1, PTOV1-AS1, PTOV1P1, PTP4A1, PTP4A2, PTP4A3, PTPA, PTPMT1, PTPN1, PTPN11, PTPN12, PTPN13, PTPN14, PTPN18, PTPN2, PTPN21, PTPN23, PTPN23-DT, PTPN3, PTPN4, PTPN5, PTPN6, PTPN7,
PTPN9, PTPRA, PTPRB, PTPRD, PTPRD-DT, PTPRE, PTPRF, PTPRG, PTPRG-AS1, PTPRH, PTPRJ, PTPRK, PTPRN2, PTPRO, PTPRS, PTPRU, PTRH1, PTRH2, PTRHD1, PTS, PTTG1, PTTG1IP, PUF60, PUM1, PUM2,
PUM3, PURA, PURB, PURG, PURPL, PUS1, PUS10, PUS7, PUS7L, PUSL1, PVALB, PVR, PVT1, PWP1, PWP2, PWWP2A, PWWP2B, PWWP3A, PXDC1, PXK, PXMP2, PXMP4, PXN, PXN-AS1, PXT1,
PXYLP1, PYCARD, PYCARD-AS1, PYCR1, PYCR2, PYCR3, PYGB, PYGL, PYGO1, PYGO2, PYM1, PYROXD1, PYROXD2, PYURF, PYY, QARS1, QDPR, QKI, QNG1, QPCT, QPCTL, QRFPR, QRICH1, QRSL1, QSER1,
QSOX1, QSOX2, QTGAL, QTMAN, QTRT1, QTRT2, R3HCC1, R3HCC1L, R3HDM1, R3HDM2, R3HDM2-DT, R3HDM4, R3HDML-AS1, RAB10, RAB11A, RAB11B, RAB11B-AS1, RAB11FIP1, RAB11FIP2, RAB11FIP3, RAB11FIP4, RAB11FIP5, RAB12, RAB13, RAB14,
RAB15, RAB17, RAB17-DT, RAB18, RAB1A, RAB1B, RAB20, RAB21, RAB22A, RAB23, RAB24, RAB25, RAB26, RAB27A, RAB27B, RAB28, RAB29, RAB2A, RAB2B, RAB30, RAB30-DT, RAB31, RAB32, RAB33A, RAB33B,
RAB33B-AS1, RAB34, RAB35, RAB35-AS1, RAB36, RAB37, RAB38, RAB39A, RAB39B, RAB3A, RAB3C, RAB3D, RAB3GAP1, RAB3GAP2, RAB3IL1, RAB3IP, RAB3IP-DT, RAB40B, RAB40C, RAB42, RAB43, RAB4A, RAB4A-AS1, RAB4B, RAB5A,
RAB5B, RAB5C, RAB5IF, RAB6A, RAB6B, RAB7A, RAB8A, RAB8B, RAB9A, RABAC1, RABEP1, RABEP2, RABEPK, RABGAP1, RABGAP1L, RABGAP1L-DT, RABGEF1, RABGGTA, RABGGTB, RABL2A, RABL2B, RABL3, RABL6, RAC1, RAC2,
RAC3, RACGAP1, RACK1, RAD1, RAD17, RAD18, RAD21, RAD21-AS1, RAD21L1, RAD23A, RAD23B, RAD50, RAD51, RAD51-AS1, RAD51AP1, RAD51AP2, RAD51B, RAD51C, RAD51D, RAD52, RAD54B, RAD54L, RAD9A, RAD9B, RADIL,
RADX, RAE1, RAET1E, RAET1E-AS1, RAET1G, RAET1K, RAET1L, RAF1, RAG1, RAI1, RAI14, RALA, RALB, RALBP1, RALGAPA1, RALGAPA2, RALGAPB, RALGDS, RALGPS1, RALY, RAMAC, RAMP1, RAN, RANBP1, RANBP10,
RANBP17, RANBP2, RANBP3, RANBP3-DT, RANBP6, RANBP9, RANGAP1, RANGRF, RAP1A, RAP1B, RAP1GAP, RAP1GAP2, RAP1GAP2-AS1, RAP1GDS1, RAP2A, RAP2B, RAP2C, RAP2C-AS1, RAPGEF1, RAPGEF2, RAPGEF3, RAPGEF4, RAPGEF5, RAPGEF6, RAPGEFL1,
RAPH1, RARA, RARB, RARG, RARRES1, RARS1, RARS2, RASA1, RASA2, RASA3, RASA4, RASAL1, RASAL2, RASAL2-AS1, RASAL3, RASD1, RASD2, RASEF, RASGEF1A, RASGEF1B, RASGRF2, RASGRP1, RASGRP2, RASGRP4, RASIP1,
RASL10A, RASL11A, RASL11B, RASSF1, RASSF1-AS1, RASSF10, RASSF2, RASSF3, RASSF3-AS1, RASSF4, RASSF5, RASSF6, RASSF7, RASSF8, RASSF8-AS1, RASSF9, RAVER1, RAVER2, RB1, RB1-DT, RB1CC1, RBAK, RBAK-RBAKDN, RBAKDN, RBBP4,
RBBP5, RBBP6, RBBP7, RBBP8, RBBP8NL, RBCK1, RBFA, RBFOX2, RBFOX3, RBIS, RBKS, RBL1, RBL2, RBM10, RBM11, RBM12, RBM12B, RBM12B-DT, RBM14, RBM14-RBM4, RBM15, RBM15-AS1, RBM15B, RBM17, RBM18,
RBM19, RBM20, RBM22, RBM23, RBM25, RBM26, RBM26-AS1, RBM27, RBM27-POU4F3, RBM28, RBM3, RBM33, RBM33-DT, RBM34, RBM38, RBM39, RBM4, RBM42, RBM43, RBM45, RBM47, RBM48, RBM4B, RBM5, RBM5-AS1,
RBM6, RBM7, RBM8A, RBMS1, RBMS2, RBMX, RBMX2, RBMXL1, RBP1, RBP7, RBPJ, RBPMS, RBPMS-AS1, RBSN, RBX1, RC3H1, RC3H1-DT, RC3H2, RCAN1, RCAN2, RCAN2-DT, RCAN3, RCBTB1, RCBTB2, RCC1,
RCC1L, RCC2, RCCD1, RCE1, RCHY1, RCL1, RCN1, RCN2, RCN3, RCOR1, RCOR2, RCOR3, RDH10, RDH10-AS1, RDH11, RDH12, RDH13, RDH14, RDH5, RDM1, RDM1P5, RDUR, RDX, REC8, RECQL,
RECQL4, RECQL5, REEP1, REEP3, REEP4, REEP5, REEP6, REG4, REL, REL-DT, RELA, RELB, RELCH, RELL1, RELL2, RELT, REN, RENBP, REPIN1, REPIN1-AS1, REPS1, REPS2, RER1, RERE, RERG,
RERG-AS1, RERGL, RESF1, REST, RET, RETNLB, RETREG1, RETREG2, RETREG3, RETSAT, REV1, REV3L, REX1BD, REXO1, REXO2, REXO4, REXO5, RF02164, RFC1, RFC2, RFC3, RFC4, RFC5, RFESD, RFFL,
RFK, RFNG, RFPL2, RFT1, RFTN1, RFWD3, RFX1, RFX2, RFX3, RFX4, RFX5, RFX5-AS1, RFX6, RFX7, RFXANK, RGCC, RGL1, RGL2, RGL3, RGMA, RGMB, RGMB-AS1, RGP1, RGR, RGS1,
RGS10, RGS11, RGS12, RGS14, RGS16, RGS17, RGS19, RGS2, RGS20, RGS3, RGS5, RGS6, RGS7, RGS9, RGS9BP, RHBDD1, RHBDD2, RHBDD3, RHBDF1, RHBDF2, RHBDL1, RHBDL2, RHBDL3, RHBG, RHCE,
RHCG, RHEB, RHEBL1, RHOA, RHOB, RHOBTB1, RHOBTB2, RHOBTB3, RHOC, RHOD, RHOF, RHOG, RHOQ, RHOT1, RHOT2, RHOV, RHOXF1-AS1, RHOXF1P1, RHPN1, RHPN1-AS1, RHPN2, RIBC1, RIBC2, RIC1, RIC3,
RIC8A, RIC8B, RICTOR, RIDA, RIF1, RIGI, RILP, RILPL1, RILPL2, RIMKLB, RIMOC1, RIMS1, RIMS3, RIN1, RIN2, RIN3, RING1, RINL, RINT1, RIOK1, RIOK2, RIOK3, RIOX1, RIOX2, RIPK1,
RIPK2, RIPK3, RIPK4, RIPOR1, RIPOR2, RIPOR3-AS1, RIPPLY2, RIT1, RITA1, RLF, RLIG1, RLIM, RMC1, RMDN1, RMDN2, RMDN3, RMI1, RMI2, RMND1, RMND5A, RMND5B, RMP24, RMP64, RMRP, RN7SK,
RN7SKP114, RN7SKP119, RN7SKP134, RN7SKP175, RN7SKP193, RN7SKP207, RN7SKP258, RN7SKP276, RN7SKP37, RN7SKP9, RN7SL1, RN7SL108P, RN7SL116P, RN7SL160P, RN7SL2, RN7SL3, RN7SL30P, RN7SL346P, RN7SL36P, RN7SL391P, RN7SL446P, RN7SL473P, RN7SL484P, RN7SL521P, RN7SL525P,
RN7SL570P, RN7SL592P, RN7SL635P, RN7SL636P, RN7SL655P, RN7SL684P, RN7SL688P, RN7SL69P, RN7SL738P, RN7SL774P, RN7SL784P, RN7SL809P, RN7SL832P, RN7SL838P, RNA5S17, RNA5SP122, RNA5SP146, RNA5SP152, RNA5SP155, RNA5SP158, RNA5SP18, RNA5SP200, RNA5SP204, RNA5SP205, RNA5SP21,
RNA5SP242, RNA5SP243, RNA5SP283, RNA5SP354, RNA5SP402, RNA5SP441, RNA5SP442, RNA5SP463, RNA5SP492, RNA5SP78, RNA5SP82, RNA5SP86, RNASE4, RNASE7, RNASEH1, RNASEH1-DT, RNASEH2A, RNASEH2B, RNASEH2C, RNASEK, RNASEK-C17orf49, RNASEL, RNASET2, RND1, RND2,
RND3, RNF10, RNF103, RNF103-CHMP3, RNF11, RNF111, RNF113A, RNF114, RNF115, RNF121, RNF122, RNF123, RNF125, RNF126, RNF128, RNF13, RNF130, RNF135, RNF138, RNF139, RNF139-DT, RNF14, RNF141, RNF144A, RNF145,
RNF146, RNF149, RNF150, RNF152, RNF157, RNF157-AS1, RNF166, RNF167, RNF168, RNF169, RNF170, RNF181, RNF182, RNF185, RNF186, RNF186-AS1, RNF187, RNF19A, RNF19B, RNF2, RNF20, RNF207, RNF212, RNF213, RNF213-AS1,
RNF214, RNF215, RNF216, RNF216P1, RNF217, RNF220, RNF223, RNF224, RNF225, RNF227, RNF24, RNF25, RNF26, RNF31, RNF32, RNF32-DT, RNF34, RNF38, RNF39, RNF4, RNF40, RNF41, RNF43, RNF44, RNF5,
RNF6, RNF7, RNF8, RNFT1, RNFT1-DT, RNFT2, RNGTT, RNH1, RNLS, RNMT, RNPC3, RNPC3-DT, RNPEP, RNPEPL1, RNPS1, RNU1-134P, RNU1-2, RNU1-58P, RNU1-6P, RNU1-8P, RNU11, RNU12, RNU2-17P, RNU2-2, RNU2-37P,
RNU2-4P, RNU2-63P, RNU4-1, RNU4-2, RNU4-41P, RNU4-48P, RNU4-64P, RNU4-86P, RNU4ATAC, RNU4ATAC11P, RNU5A-1, RNU5A-4P, RNU5A-8P, RNU5B-1, RNU5D-1, RNU5E-4P, RNU5E-6P, RNU5F-1, RNU5F-8P, RNU6-1, RNU6-1016P, RNU6-101P, RNU6-1039P, RNU6-1055P, RNU6-1068P,
RNU6-107P, RNU6-1160P, RNU6-1196P, RNU6-1213P, RNU6-1250P, RNU6-1327P, RNU6-180P, RNU6-189P, RNU6-194P, RNU6-2, RNU6-263P, RNU6-287P, RNU6-304P, RNU6-363P, RNU6-390P, RNU6-401P, RNU6-409P, RNU6-411P, RNU6-416P, RNU6-430P, RNU6-431P, RNU6-432P, RNU6-450P, RNU6-466P, RNU6-520P,
RNU6-532P, RNU6-554P, RNU6-563P, RNU6-564P, RNU6-574P, RNU6-592P, RNU6-628P, RNU6-66P, RNU6-698P, RNU6-7, RNU6-709P, RNU6-762P, RNU6-777P, RNU6-784P, RNU6-8, RNU6-841P, RNU6-87P, RNU6-9, RNU6-919P, RNU6-920P, RNU6-925P, RNU6-92P, RNU6-951P, RNU6-993P, RNU6ATAC,
RNU6ATAC11P, RNU6ATAC39P, RNU7-1, RNU7-14P, RNU7-195P, RNU7-27P, RNU7-30P, RNU7-35P, RNU7-54P, RNU7-70P, RNU7-96P, RNVU1-1, RNVU1-14, RNVU1-15, RNVU1-19, RNVU1-2, RNVU1-21, RNVU1-23, RNVU1-26, RNVU1-27, RNVU1-28, RNVU1-2A, RNVU1-3, RNVU1-31, RNVU1-34,
RNVU1-4, RNVU1-6, RNY1, RNY1P11, RNY3, RNY3P16, RNY4, RNY4P27, RO60, ROBO1, ROBO2, ROBO3, ROCK1, ROCK2, ROGDI, ROM1, ROMO1, ROPN1L, ROR1, RORA, RORA-AS1, RORC, RP1, RP2, RP9,
RP9P, RPA1, RPA2, RPA3, RPAIN, RPAP1, RPAP2, RPAP3, RPE, RPF1, RPF2, RPGR, RPGRIP1L, RPH3AL, RPIA, RPL10, RPL10A, RPL10P15, RPL11, RPL12, RPL12P12, RPL12P3, RPL13, RPL13A, RPL13AP20,
RPL13P5, RPL14, RPL15, RPL17, RPL17-C18orf32, RPL18, RPL18A, RPL19, RPL19P11, RPL21, RPL21P119, RPL21P12, RPL21P18, RPL21P19, RPL21P2, RPL21P7, RPL21P92, RPL22, RPL22L1, RPL23, RPL23A, RPL23AP5, RPL23AP7, RPL23AP79, RPL23AP8,
RPL23AP82, RPL23AP92, RPL24, RPL26, RPL26L1, RPL26L1-AS1, RPL26P8, RPL27, RPL27A, RPL28, RPL29, RPL29P34, RPL3, RPL30, RPL31, RPL31P25, RPL31P38, RPL32, RPL32P27, RPL32P3, RPL32P30, RPL34, RPL34-DT, RPL34P7, RPL35,
RPL35A, RPL35AP, RPL35AP17, RPL36, RPL36A, RPL36A-HNRNPH2, RPL36AL, RPL36P1, RPL37, RPL37A, RPL37A-DT, RPL37AP9, RPL37P18, RPL38, RPL39, RPL39L, RPL4, RPL41, RPL5, RPL5P7, RPL6, RPL7, RPL7A, RPL7AP64, RPL7L1,
RPL7L1P8, RPL7P3, RPL7P30, RPL7P60, RPL8, RPL9, RPL9P14, RPL9P2, RPL9P25, RPLP0, RPLP0P2, RPLP1, RPLP2, RPN1, RPN2, RPP14, RPP21, RPP25, RPP25L, RPP30, RPP38, RPP38-DT, RPP40, RPPH1, RPRD1A,
RPRD1B, RPRD2, RPRM, RPS10, RPS10-NUDT3, RPS11, RPS12, RPS13, RPS13P4, RPS14, RPS15, RPS15A, RPS15P1, RPS16, RPS17, RPS17P6, RPS18, RPS19, RPS19BP1, RPS2, RPS20, RPS20P33, RPS21, RPS21-DT, RPS23,
RPS24, RPS24P12, RPS25, RPS26, RPS27, RPS27A, RPS27AP4, RPS27L, RPS27P30, RPS28, RPS29, RPS29P20, RPS2P37, RPS3, RPS3A, RPS3AP26, RPS4X, RPS4XP16, RPS4XP3, RPS5, RPS5P5, RPS6, RPS6KA1, RPS6KA2, RPS6KA3,
RPS6KA4, RPS6KA5, RPS6KB2, RPS6KC1, RPS7, RPS8, RPS9, RPSA, RPSAP18, RPSAP31, RPTOR, RPUSD1, RPUSD2, RPUSD3, RPUSD4, RRAD, RRAGA, RRAGB, RRAGC, RRAGC-DT, RRAGD, RRAS, RRAS2, RRBP1, RREB1,
RRM1, RRM2, RRM2B, RRN3, RRN3P1, RRP1, RRP12, RRP15, RRP1B, RRP36, RRP7A, RRP7BP, RRP8, RRP9, RRS1, RRS1-DT, RSAD1, RSAD2, RSBN1, RSBN1L, RSF1, RSL1D1, RSL24D1, RSPH1, RSPH1-DT,
RSPH14, RSPH3, RSPH4A, RSPO1, RSPRY1, RSRC1, RSRC2, RSRP1, RSU1, RTBDN, RTBDN-AS1, RTCA, RTEL1, RTEL1-TNFRSF6B, RTF1, RTF2, RTKN, RTKN2, RTL10, RTL5, RTL6, RTL8A, RTL8B, RTL8C, RTN1,
RTN2, RTN3, RTN4, RTN4IP1, RTN4R, RTN4RL1, RTN4RL2, RTRAF, RTTN, RUBCN, RUFY1, RUFY2, RUFY3, RUFY4, RUMY1, RUMY2, RUNDC1, RUNDC3A, RUNDC3B, RUNX1T1, RUNX2, RUNX3, RUSC1, RUSC1-AS1, RUSC2,
RUSF1, RUSF1-DT, RUVBL1, RUVBL1-AS1, RUVBL2, RWDD1, RWDD2A, RWDD2B, RWDD3, RWDD3-DT, RWDD4, RXFP1, RXFP4, RXRA, RXRB, RXRG, RXYLT1, RYK, RYR2, RYR3, S100A1, S100A10, S100A11, S100A13, S100A14,
S100A16, S100A2, S100A3, S100A4, S100A6, S100A8, S100A9, S100P, S100PBP, S1PR1, S1PR2, SAAL1, SAC3D1, SACK1A, SACK1B, SACK1D, SACK1E, SACK1F, SACK1G, SACK1H, SACM1L, SACS, SAE1, SAFB, SAFB2,
SALL1, SALL2, SAMD10, SAMD11, SAMD12, SAMD13, SAMD3, SAMD4A, SAMD4B, SAMD5, SAMD8, SAMD9, SAMD9L, SAMHD1, SAMM50, SAMMSON, SAMTOR, SANBR, SAP130, SAP18, SAP30, SAP30-DT, SAP30BP, SAP30BP-AS1, SAP30L,
SAP30L-AS1, SAPCD2, SAR1A, SAR1B, SARAF, SARDH, SARM1, SARNP, SARS1, SARS2, SART1, SART3, SASH1, SASS6, SAT1, SAT1-DT, SAT2, SATB1, SATB2, SATB2-AS1, SAV1, SAXO1, SAXO2, SAXO3, SAXO4,
SAXO5, SAXO6, SAYSD1, SBDS, SBDSP1, SBF1, SBF2, SBF2-AS1, SBK1, SBNO1, SBNO1-AS1, SBNO2, SBSPON, SC5D, SCAANT1, SCAF1, SCAF11, SCAF4, SCAF8, SCAI, SCAMP1, SCAMP1-AS1, SCAMP2, SCAMP3, SCAMP4,
SCAMP5, SCAND1, SCAND3, SCAND3-AS1, SCAP, SCAPER, SCARA5, SCARB1, SCARB2, SCARF2, SCARNA11, SCARNA16, SCARNA17, SCARNA2, SCAT1, SCAT8, SCCPDH, SCD, SCD5, SCDAL, SCEL, SCFD1, SCFD2, SCG3, SCGB1A1,
SCGB1D2, SCGB3A1, SCIN, SCIRT, SCLT1, SCLY, SCMH1, SCMH1-DT, SCML1, SCML2, SCN1B, SCN2A, SCN3B, SCN4A, SCN4B, SCN5A, SCN8A, SCN9A, SCNN1A, SCO1, SCO2, SCOC, SCP2, SCPEP1, SCRIB,
SCRN1, SCRN2, SCRN3, SCRT1, SCUBE1, SCUBE1-AS1, SCUBE2, SCYL1, SCYL2, SCYL3, SDAD1, SDAD1P1, SDC1, SDC2, SDC3, SDC4, SDCBP, SDCBP2, SDCBP2-AS1, SDCCAG8, SDE2, SDF2, SDF2L1, SDF4, SDHA,
SDHAF1, SDHAF2, SDHAF3, SDHAF4, SDHAP1, SDHAP2, SDHAP3, SDHAP4, SDHB, SDHC, SDHD, SDK1, SDK2, SDR16C5, SDR39U1, SDR42E1, SDR9C7, SDSL, SEC11A, SEC11C, SEC13, SEC14L1, SEC14L2, SEC14L4, SEC14L5,
SEC16A, SEC1P, SEC22A, SEC22B, SEC22C, SEC23A, SEC23A-AS1, SEC23B, SEC23IP, SEC24A, SEC24B, SEC24B-AS1, SEC24C, SEC24D, SEC31A, SEC61A1, SEC61A2, SEC61B, SEC61G, SEC61G-DT, SEC62, SEC63, SECISBP2, SECISBP2L, SECTM1,
SEH1L, SEL1L, SEL1L2, SEL1L3, SELENBP1, SELENOF, SELENOH, SELENOI, SELENOK, SELENOM, SELENON, SELENOO, SELENOOLP, SELENOP, SELENOS, SELENOT, SELENOW, SELL, SELP, SELPLG, SEMA3A, SEMA3B, SEMA3C, SEMA3D, SEMA3E,
SEMA3F, SEMA3F-AS1, SEMA3G, SEMA4A, SEMA4B, SEMA4C, SEMA4D, SEMA4F, SEMA4G, SEMA5A, SEMA5B, SEMA6A, SEMA6B, SEMA6C, SEMA6D, SEMA7A, SENP1, SENP2, SENP3, SENP5, SENP6, SENP7, SENP8, SEPHS1, SEPSECS,
SEPTIN1, SEPTIN10, SEPTIN11, SEPTIN2, SEPTIN3, SEPTIN4, SEPTIN4-AS1, SEPTIN5, SEPTIN6, SEPTIN7, SEPTIN7-DT, SEPTIN7P13, SEPTIN7P2, SEPTIN7P9, SEPTIN8, SEPTIN9, SERAC1, SERBP1, SERF2, SERGEF, SERHL, SERHL2, SERINC1, SERINC2, SERINC3,
SERINC4, SERINC5, SERP1, SERPINA1, SERPINA4, SERPINA5, SERPINB1, SERPINB13, SERPINB2, SERPINB5, SERPINB6, SERPINB8, SERPINB9, SERPINE1, SERPINE2, SERPINF1, SERPING1, SERPINH1, SERPINI1, SERTAD1, SERTAD2, SERTAD3, SERTAD3-AS1, SERTAD4, SERTM1,
SESN1, SESN2, SESN3, SESTD1, SET, SETD1A, SETD1B, SETD2, SETD3, SETD4, SETD5, SETD6, SETD9, SETDB1, SETDB2, SETMAR, SETX, SEZ6, SEZ6L2, SF1, SF3A1, SF3A2, SF3A3, SF3B1, SF3B2,
SF3B3, SF3B4, SF3B5, SF3B6, SFI1, SFMBT1, SFMBT2, SFN, SFPQ, SFR1, SFSWAP, SFT2D1, SFT2D2, SFT2D3, SFTA2, SFTPA2, SFTPD, SFXN1, SFXN2, SFXN3, SFXN4, SFXN5, SGCA, SGCB, SGCE,
SGK1, SGK2, SGK3, SGMS1, SGMS2, SGO1, SGO2, SGPL1, SGPP1, SGPP2, SGSH, SGSM1, SGSM2, SGSM3, SGTA, SGTB, SH2B1, SH2B2, SH2B3, SH2D2A, SH2D3A, SH2D3C, SH2D4A, SH2D5, SH2D6,
SH2D7, SH3BGR, SH3BGRL2, SH3BGRL3, SH3BP1, SH3BP2, SH3BP4, SH3BP5, SH3BP5L, SH3D19, SH3GL1, SH3GL2, SH3GLB1, SH3GLB2, SH3KBP1, SH3PXD2A, SH3PXD2A-AS1, SH3PXD2B, SH3RF1, SH3RF2, SH3TC1, SH3TC2, SH3TC2-DT, SH3YL1, SHANK2,
SHARPIN, SHB, SHBG, SHC1, SHC2, SHC4, SHCBP1, SHE, SHF, SHFL, SHH, SHISA3, SHISA5, SHISAL1, SHISAL2B, SHKBP1, SHLD1, SHLD2, SHLD3, SHMT1, SHOC1, SHOC2, SHPK, SHPRH, SHQ1,
SHROOM1, SHROOM3, SHROOM4, SHTN1, SIAE, SIAH1, SIAH2, SIDT2, SIGIRR, SIGMAR1, SIK2, SIK3, SIKE1, SIL1, SIM1, SIM2, SIMC1, SIN3A, SIN3B, SINHCAF, SIPA1, SIPA1L1, SIPA1L3, SIRAL1, SIRAL2,
SIRLNT, SIRPA, SIRPG, SIRT1, SIRT2, SIRT3, SIRT4, SIRT5, SIRT6, SIRT7, SIVA1, SIX1, SIX2, SIX4, SIX5, SKA1, SKA2, SKA3, SKAP1, SKAP2, SKI, SKIC2, SKIC3, SKIC8, SKIDA1,
SKIL, SKOR1-AS1, SKP1, SKP2, SLA, SLAIN1, SLAIN2, SLBP, SLC10A1, SLC10A3, SLC10A7, SLC11A2, SLC12A2, SLC12A2-DT, SLC12A4, SLC12A5, SLC12A5-AS1, SLC12A6, SLC12A7, SLC12A8, SLC12A9, SLC12A9-AS1, SLC13A3, SLC15A2, SLC15A3,
SLC15A4, SLC16A1, SLC16A10, SLC16A13, SLC16A2, SLC16A3, SLC16A4, SLC16A5, SLC16A6, SLC16A7, SLC16A8, SLC16A9, SLC17A5, SLC17A6, SLC17A7, SLC17A9, SLC18B1, SLC19A1, SLC19A2, SLC19A3, SLC1A1, SLC1A3, SLC1A4, SLC1A5, SLC1A7,
SLC20A1, SLC20A2, SLC22A11, SLC22A14, SLC22A15, SLC22A23, SLC22A3, SLC22A4, SLC22A5, SLC22A7, SLC22A8, SLC23A1, SLC23A2, SLC24A1, SLC25A1, SLC25A10, SLC25A11, SLC25A12, SLC25A13, SLC25A14, SLC25A15, SLC25A16, SLC25A17, SLC25A19, SLC25A20,
SLC25A21, SLC25A22, SLC25A23, SLC25A24, SLC25A25, SLC25A26, SLC25A27, SLC25A28, SLC25A29, SLC25A3, SLC25A30, SLC25A32, SLC25A33, SLC25A34, SLC25A35, SLC25A36, SLC25A37, SLC25A38, SLC25A39, SLC25A4, SLC25A40, SLC25A42, SLC25A43, SLC25A44, SLC25A45,
SLC25A46, SLC25A48, SLC25A5, SLC25A5-AS1, SLC25A51, SLC25A53, SLC25A6, SLC26A10P, SLC26A11, SLC26A2, SLC26A5, SLC26A6, SLC27A1, SLC27A3, SLC27A4, SLC27A5, SLC27A6, SLC28A2-AS1, SLC28A3, SLC29A1, SLC29A2, SLC29A3, SLC29A4, SLC2A1, SLC2A1-DT,
SLC2A10, SLC2A11, SLC2A13, SLC2A3, SLC2A4, SLC2A4RG, SLC2A5, SLC2A6, SLC2A7, SLC2A8, SLC2A9, SLC30A1, SLC30A2, SLC30A3, SLC30A4, SLC30A5, SLC30A6, SLC30A6-DT, SLC30A7, SLC30A9, SLC31A1, SLC31A2, SLC33A1, SLC33A2, SLC34A2,
SLC34A3, SLC35A1, SLC35A2, SLC35A3, SLC35A4, SLC35A5, SLC35B1, SLC35B2, SLC35B3, SLC35B4, SLC35C1, SLC35D1, SLC35D2, SLC35D3, SLC35D4, SLC35E1, SLC35E2B, SLC35E3, SLC35E4, SLC35F2, SLC35F3, SLC35F5, SLC35F6, SLC35G1, SLC35H1,
SLC36A1, SLC36A4, SLC37A1, SLC37A2, SLC37A3, SLC37A4, SLC38A1, SLC38A10, SLC38A12, SLC38A2, SLC38A2-AS1, SLC38A3, SLC38A4-AS1, SLC38A5, SLC38A6, SLC38A7, SLC38A9, SLC39A1, SLC39A10, SLC39A11, SLC39A13, SLC39A14, SLC39A2, SLC39A3, SLC39A4,
SLC39A5, SLC39A6, SLC39A7, SLC39A8, SLC39A9, SLC3A2, SLC40A1, SLC41A1, SLC41A2, SLC41A3, SLC41A3-AS1, SLC43A1, SLC43A2, SLC43A3, SLC44A1, SLC44A2, SLC44A3, SLC44A3-AS1, SLC44A4, SLC45A3, SLC45A4, SLC46A1, SLC47A2, SLC48A1, SLC49A3,
SLC49A4, SLC4A11, SLC4A1AP, SLC4A2, SLC4A3, SLC4A4, SLC4A5, SLC4A7, SLC4A8, SLC4A8-AS1, SLC50A1, SLC52A1, SLC52A2, SLC52A3, SLC5A1, SLC5A10, SLC5A2, SLC5A3, SLC5A6, SLC60A1, SLC60A2, SLC60A2-DT, SLC61A1, SLC66A1, SLC66A1LP,
SLC66A2, SLC66A3, SLC67A1, SLC67A1-AS, SLC67A2, SLC68A1, SLC6A14, SLC6A15, SLC6A19, SLC6A2, SLC6A20, SLC6A6, SLC6A8, SLC71A1, SLC71A2, SLC71A3P, SLC75A1, SLC7A1, SLC7A13, SLC7A2, SLC7A5, SLC7A5P1, SLC7A6, SLC7A6OS, SLC7A7,
SLC7A8, SLC7A9, SLC8A2, SLC8A3, SLC8B1, SLC9A1, SLC9A2, SLC9A3-OT1, SLC9A5, SLC9A6, SLC9A7, SLC9A8, SLC9B1, SLC9B2, SLC9D1, SLCO1A2, SLCO2A1, SLCO2B1, SLCO3A1, SLCO4A1, SLCO4A1-AS1, SLCO4C1, SLCO5A1, SLCO5A1-AS1, SLEAR,
SLF1, SLF2, SLFN11, SLFN12, SLFN13, SLFN5, SLIRP-OT1, SLIT3, SLITRK5, SLK, SLMAP, SLN, SLPI, SLTM, SLU7, SLX4IP, SLX9, SMAD1, SMAD2, SMAD3, SMAD3-AS1, SMAD4, SMAD5, SMAD6, SMAD7,
SMAGP, SMAP1, SMAP2, SMARCA1, SMARCA2, SMARCA4, SMARCA5, SMARCAD1, SMARCAD1-DT, SMARCAL1, SMARCB1, SMARCC1, SMARCC2, SMARCD1, SMARCD2, SMARCD3, SMARCE1, SMBD1P, SMC1A, SMC1B, SMC2, SMC3, SMC4, SMC5, SMC6,
SMCHD1, SMCO4, SMCR8, SMDT1, SMG1, SMG1P1, SMG1P3, SMG1P5, SMG5, SMG6, SMG7, SMG7-AS1, SMG8, SMG9, SMIM1, SMIM10, SMIM10L1, SMIM10L2A, SMIM10L2B, SMIM12, SMIM13, SMIM14, SMIM14-DT, SMIM15, SMIM19,
SMIM2-AS1, SMIM20, SMIM22, SMIM24, SMIM26, SMIM29, SMIM29-AS1, SMIM30, SMIM31, SMIM35, SMIM45, SMIM5, SMIM7, SMKR1, SMNDC1, SMO, SMOC1, SMOX, SMPD1, SMPD2, SMPD3, SMPD4, SMPD4BP, SMPDL3B, SMS,
SMTN, SMTNL2, SMU1, SMUG1, SMURF1, SMURF2, SMYD2, SMYD3, SMYD4, SMYD5, SNAI1, SNAI2, SNAI3, SNAI3-AS1, SNAP23, SNAP25-AS1, SNAP29, SNAP47, SNAP91, SNAPC1, SNAPC2, SNAPC3, SNAPC4, SNAPC5, SNAPIN,
SNCA, SNCAIP-AS3, SNCB, SNCG, SND1, SNED1, SNF8, SNHG1, SNHG10, SNHG11, SNHG12, SNHG15, SNHG16, SNHG17, SNHG18, SNHG19, SNHG20, SNHG21, SNHG25, SNHG26, SNHG28, SNHG29, SNHG3, SNHG31, SNHG32,
SNHG33, SNHG4, SNHG5, SNHG7, SNHG8, SNIP1, SNN, SNORA13, SNORA14B, SNORA16A, SNORA21, SNORA24, SNORA24B, SNORA26, SNORA48, SNORA50C, SNORA57, SNORA71E, SNORA78, SNORA80D, SNORA84, SNORA9, SNORC, SNORD101, SNORD104,
SNORD118, SNORD12C, SNORD13, SNORD15A, SNORD1C, SNORD2, SNORD25, SNORD26, SNORD27, SNORD35B, SNORD38D, SNORD3J, SNORD42B, SNORD43, SNORD45C, SNORD48, SNORD49A, SNORD52, SNORD54, SNORD55, SNORD58A, SNORD58B, SNORD60, SNORD84, SNORD95,
SNPH, SNRK, SNRNP200, SNRNP25, SNRNP27, SNRNP35, SNRNP40, SNRNP48, SNRNP70, SNRPA, SNRPA1, SNRPA1-DT, SNRPB, SNRPB2, SNRPC, SNRPD1, SNRPD2, SNRPD3, SNRPE, SNRPF, SNRPF-DT, SNRPG, SNTA1, SNTB1, SNTB2,
SNTG2, SNTG2-AS1, SNU13, SNUPN, SNW1, SNX1, SNX10, SNX10-AS1, SNX11, SNX12, SNX13, SNX14, SNX15, SNX16, SNX17, SNX18, SNX19, SNX2, SNX21, SNX22, SNX24, SNX25, SNX25P1, SNX27, SNX29,
SNX29P2, SNX3, SNX30, SNX30-DT, SNX31, SNX32, SNX33, SNX4, SNX5, SNX6, SNX7, SNX8, SNX9, SOAT1, SOBP, SOCS1, SOCS2, SOCS2-AS1, SOCS3, SOCS3-DT, SOCS4, SOCS5, SOCS7, SOD1, SOD2,
SOD3, SON, SORBS1, SORBS2, SORBS3, SORCS2, SORD, SORD2P, SORL1, SORT1, SOS1, SOS2, SOWAHA, SOWAHB, SOWAHC, SOWAHD, SOX12, SOX13, SOX14, SOX15, SOX18, SOX2, SOX2-OT, SOX21, SOX21-AS1,
SOX30, SOX4, SOX5, SOX6, SOX7, SOX8, SOX9, SOX9-AS1, SP1, SP100, SP110, SP140L, SP2, SP3, SP4, SP5, SP6, SP8, SP9, SPA17, SPAAR, SPACA1, SPACA5, SPACA6, SPACA9,
SPAG1, SPAG16, SPAG17, SPAG4, SPAG5, SPAG7, SPAG8, SPAG9, SPARC, SPART, SPAST, SPATA1, SPATA12, SPATA13, SPATA17, SPATA2, SPATA20, SPATA24, SPATA2L, SPATA33, SPATA4, SPATA6, SPATA7, SPATC1L, SPATS2
